# Pure Hereditary Spastic Paraplegia

Organism: Homo sapiens
Source: Harmonizome dataset DisGeNET Gene-Disease Associations
Set type: disease
Association: gene-disease associations curated from genetic association studies
Measurement: genetic association by data aggregation from genome-wide association and other genetic association studies

Genes (9):
- ATL1 (atlastin GTPase 1)
- CYP7B1 (cytochrome P450 family 7 subfamily B member 1)
- DDHD1 (DDHD domain containing 1)
- ERLIN2 (ER lipid raft associated 2)
- KIF5A (kinesin family member 5A)
- KIF5B (kinesin family member 5B)
- KIF5C (kinesin family member 5C)
- PNPLA6 (patatin like domain 6, lysophospholipase)
- SPAST (spastin)

Link: https://www.disgenet.org/browser/0/1/0/C0393555
